Set: Osteopontin signaling
Species: Homo sapiens
Database: Enrichr library BioPlanet 2019
Set type: genes taking part in a curated pathway
Resource: https://tripod.nih.gov/bioplanet/

Genes (11):
CHUK, IKBKB, MAP2K1, MAP3K14, MAPK1, MAPK3, MMP9, NFKB1, PLAU, RELA, SPP1
